Structure: accessory medulla
Species: Drosophila melanogaster
Database: Alliance of Genome Resources curated wild-type expression
Description: A small area of neuropil on the frontomedial edge of the medulla, close to the outgoing fibers running from the serpentine layer to the posterior optic commissure. It is the descendant of the larval optic neuropil (Sprecher et al., 2011).
Identifier: FBbt:00045003
Synonyms: AME; aMe
Parent terms: is a synaptic neuropil subdomain; part of adult optic lobe

Genes expressed here (7):
- ITP (Ion transport peptide): (adult stage, immunohistochemistry) PMID:18418898
- Orcokinin (orcokinin): (adult stage, RNA in situ) PMID:25600008; (adult stage, in situ reporter) PMID:25600008; 1 more
- Pdf (Pigment-dispersing factor): (adult stage, immunohistochemistry) PMID:12122057
- per (period): (adult stage, immunohistochemistry) PMID:12122057
- Rdl (Resistant to dieldrin): (adult stage, immunohistochemistry) PMID:19230663
- Srrm1 (Serine-arginine repetitive matrix 1): (adult stage, in situ reporter) PMID:28801530
- tim (timeless): (adult stage, immunohistochemistry) PMID:12122057
